GO term: L-alpha-amino acid transmembrane transport
Species: Dictyostelium discoideum
Database: Gene Ontology annotations
Description: The directed movement of L-alpha-amino acid across a membrane by means of some agent such as a transporter or a pore.
Identifier: GO:1902475
Parent terms: is a amino acid transmembrane transport; is a L-amino acid transport; is a carboxylic acid transmembrane transport
Child terms with annotated genes: L-glutamate transmembrane transport (1); L-aspartate transmembrane transport (1); L-ornithine transmembrane transport (4)
Aspect: biological process
Evidence codes: IEA electronic annotation

Genes annotated directly (2):
- ctns (hypothetical protein): involved in, IEA
- DDB_G0293074 (hypothetical protein): involved in, IEA

Further genes annotated to more specific terms (5):
mcfD, mcfL, mcfO, mcfS, mcfY
